# ZBTB2

Organism: Mus musculus
Source: Enrichr library JASPAR PWM Mouse 2025
Set type: genes with a predicted binding motif of a transcription factor near the promoter
Resource: https://jaspar.elixir.no/

Genes (2500):
Ppp4r3b, Dqx1, Adam28, Klhl32, Ptger4, Tmem217b, Gtf2a2, Gpr156, Pcsk5, Cfap99, Ggact, Rom1, Zfp697, Lnpep, Fam174a, Atp13a1, Nudt19, Polm, Sh3bp5l, Ufsp1, ST20-MTHFS, Osbpl11, Phf23, Esyt3, Phldb1,
Ppm1j, Gpc4, Slc25a13, Tnfsf12, Slc25a21, Nup50, Tiparp, Ublcp1, Efcc1, CYP2A7, Hid1, Mat2a, Nfat5, Khdrbs1, Serinc1, Ccnl1, Tlcd1, Ccdc181, Gchfr, Kcnj6, Mlst8, Golph3l, Rps20, Arhgap31, Tcaf2,
Irf5, Scaf11, Niban1, Nsrp1, Gipr, Hspa1b, Slc7a6, Chst11, Tatdn2, Nol4l, Nkapd1, Ak1, Pkn3, Carnmt1, Garre1, Mpp2, Ptpmt1, Mmachc, Xrcc5, ZNF345, Rbm42, Rrp15, Slc25a26, Gstz1, Naa40,
Foxe3, Armc5, Usp8, Ankrd16, Inafm1, Rhobtb3, Add2, Sec24a, Cep95, Sltm, Gtf2h1, Mfsd6l, Osbpl5, Mtmr9, Cct8, Sar1a, Mzt1, Plxna1, Chd3, Odad2, Pcsk2, Cend1, Galk2, Trip12, Cchcr1,
Fdps, Mark4, Mysm1, Lct, Tmem198, CEACAM21, Nek8, ZNF34, Slc33a2, Gspt1, Potefam1, Yrdc, Hps5, Cnksr3, Lmbr1, Hcls1, Pomt2, Dlx4, Tor1b, Psmc5, Herpud2, Ubl4a, Rprd1a, Vta1, Ints12,
Ppm1n, Nedd1, Rnf180, Elmod2, Mettl9, Dnaaf6, Rps18, Sorcs2, Ada, Rplp2, Ammecr1, Irf3, Mast3, Utp15, GPR75-ASB3, Mogat1, Rprm, Asmt, Tshz3, Metap1, Coa5, Fbl, Arc, Myc, Trmt11, Card6,
C1galt1, Abcc4, Pcbd1, Fkbp6, Chi3l1, Sertad3, Npy, Cuta, Pacrg, Far2, Or5b3, Dnajc13, Trmt10c, Etf1, CLEC4C, Mims1, Senp2, B3galt4, Ofd1, Blk, Tomm6, HLA-DMA, Zranb3, Tafa3, Fnbp1,
Fbxo44, C1d, Dcaf12, Gata3, Atp6v0a4, Adamts2, Tmem175, Nipbl, Fzd1, Antxrl, Ccdc185, Cenpq, Zfp276, Tbc1d22b, Cux2, Jph3, Atxn7l3, Echdc1, Rexo1, Dkk2, Slc28a2, Acap2, Ap4e1, Fhip2b, Nckap5l,
Icam1, Rab24, Smim40, Riok3, Phf5a, Spop, Sec24c, Catsperz, Polr2h, Prelid3b, Ift25, Ear3, Psmg2, Ankar, Etnppl, Rgcc, Gnpda1, Eif2ak1, Tacr1, KIAA2012, Plekhh2, Map3k4, Ccdc77, Ccser1, Chchd4,
Rnf207, Hcst, Rfesd, Fam114a2, Fbxo4, Dtnbp1, Arrdc1, Mideas, Castor1, Pgap4, Snapc4, Dync1i2, Mybbp1a, Trhde, Havcr1, Gas7, Rab39a, Kcp, Dnai4, Ampd2, Kif18b, ZNF646, Bop1, Cbfa2t2, Fam120b,
Grsf1, Rnf14, Cox6b1, B4galnt4, Rps7, Rdh16, Sco2, Ankrd28, Sftpb, Ppp1r21, Adam17, Kif24, Mdh2, Usp6nl, Slc38a1, Nap1l4, Klhdc10, Shroom1, Fgf13, Vamp3, H4C15, Gigyf1, Rpf1, Redic1, Cog3,
Clk3, Proc, Msrb1, Ddx50, Fkbp1b, Cep128, Tstd1, F2rl3, Ppid, Nat8, Lpp, Nlrp4e, Maml2, Sugct, Hpdl, Tdp1, Pik3r1, Scand1, Flii, Plekhg6, Nfkbil1, Mindy3, Phc3, Epg5, Top3b,
Ccs, Prpf3, Zfp142, Ppme1, Zfp768, Xpo5, Chst7, Ndel1, Cartpt, Arpp19, Snrnp70, Tut1, F8a, Ankrd12, Pnkd, Timm17b, Dtymk, Lin7b, Adamtsl5, Ropn1, Brinp1, Sh3bp4, Tmem147, Foxred1, Blvra,
Vps9d1, Arhgap26, Trim39, Enox2, ZNF780A, Foxp4, Socs5, Six1, Exoc5, Slc43a2, Sipa1l2, Lrrc66, Surf4, DYNLT1, Appl2, Snrnp200, Cluh, Taf1c, Fndc11, Hspbp1, Mapre1, ZNF627, Zfp423, Marveld1, Ppip5k2,
Sh2d1a, Cfap57, Psen1, Sugp1, Kbtbd2, Rmnd5b, Mfap1a, Fbxw7, Rbbp4, Ddhd1, Rhbdf1, Gpank1, Nhp2, Efcab11, Abcd4, Mtus2, Tctn3, Clasp2, Pdgfd, Celf1, Rnaseh2a, Abl2, CMTM2, Or1n2, Rfc5,
Fbxw5, Slu7, Ubfd1, Prkcd, Srfbp1, Ebna1bp2, Rnf216, Zbtb48, Noc3l, Csrp2, Tlr6, Maf, Slc20a1, Rnmt, Asap1, Ncoa5, Slc71a2, Gpihbp1, Tsnax, ZNF398, Zc3h12a, Glg1, Fbxl15, Jkamp, Slc7a3,
Msl2, Magea10, Frmd3, Mettl6, St13, Wdr37, Prr35, Ankrd17, Prdm11, Fam193b, Wdfy3, Eml3, Sycp2l, St8sia1, Hnf1a, Ilk, Dnaaf5, Epb41, Ngdn, Ly6g6f, Zfta, Ppt2, Pomk, Tbc1d1, Mcm7,
Slmap, Sdhb, Tnni3, Cdk12, Ska2, Stag2, Zdhhc12, Ccnq, Ciao1, Tbc1d8b, Map4k1, Mfsd8, Trip13, CORO7-PAM16, Usp19, Pde11a, Immp1l, Det1, Ptpn12, Antkmt, Ccdc141, Gabrb1, Fbxl7, Ncor2, Vps37b,
Atp8b4, Svs3a, Slc50a1, Ypel2, Rexo4, Brd9, Psmb4, Inpp5b, Cxcl16, Cdc37, Rsf1, Wdr46, Arl16, Lax1, Stk24, Slc35h1, Prickle1, Atxn7, Cadm2, Rab1b, Cs, Copb2, Spry4, Plpbp, Wapl,
Pak1ip1, Slc39a4, Ipp, Mmut, Myo6, Dolk, Sacm1l, Sgk1, Rnf182, Nup37, Cisd2, B3galt1, Tsr1, Foxa1, Ablim1, Afdn, Cfap418, Stom, Med12, Slc12a2, Tssk6, Dpp9, Tiam1, Vpreb1a, Cep170,
Retreg2, Cep104, Fbxo2, Rims4, Pigl, Pdpr, Mterf4, Myo15b, Synj1, Vps13a, Ttf2, Rps6ka6, Birc2, Gskip, Phf1, Tecr, Comtd1, Tnip2, Nrtn, Lonp2, C1s1, Bloc1s4, Ninl, Unc13a, Ptrh2,
Chsy3, Metap2, Znrf2, Trub1, Atxn2l, Gstcd, Slc25a11, Fbll1, Nlrp5, Apaf1, Pyroxd2, Capn15, Uqcrfs1, Nr2c2, Afap1, P4hb, Eri1, Pld4, Bora, Tonsl, Ctnnbl1, Rars1, Eif1ax, Trpt1, Cenph,
Rad50, Phldb3, Ganab, Mcrs1, Lhfpl5, Rabgap1l, Pmm2, Ubtf, Rusf1, Taf1a, Setd4, Naa35, Cisd1, Rasd1, Bzw1, Ntn3, Marchf3, Lmo4, Chmp5, Mthfr, OR4X2, Phf11, Fbrsl1, Slc25a32, Usp32,
Fn1, Dlx2, Sorbs1, Sco1, Ppt1, Slc16a4, Rpl4, Brat1, Musk, Jpt1, Irs4, Mapk8, Micu1, Slc39a2, Faap20, Ift70b, Fbxo22, Tbc1d7, Fbrs, Cherp, Rab3c, Dhx37, Ccdc137, Tnfrsf14, Prmt5,
Cyb561a3, Slit3, Hnrnpk, Cdkn1c, Adora2b, Sfxn5, Aftph, Gna11, Trim67, Nanp, Tbx1, Rai14, Ccar2, Hs3st3b1, Gmfg, Tspan31, Cyp46a1, Socs2, Rnf170, Nfx1, Mfsd6, Capsl, Satb1, Flvcr1, Or51q1,
Pm20d2, Bacc1, Spmip4, Tmem229b, Pou5f1, Wtip, Prpf19, Meaf6, Osmr, Cpz, Atp6ap2, Aco1, Ube2f, Smyd3, Vmp1, Bmp2, Ist1, Dnajb9, Tedc1, Gprin2, Disp1, Cxcr3, Agtpbp1, Fzd4, Cimip1,
Tango2, Lemd1, Tfr2, RGPD1, Polr1d, Pls3, Ubl3, Lrit3, Zfp62, Apbb1ip, UTP14C, Chd7, Cfap36, Stk11ip, Tstd2, Il15, Tm9sf2, Grik5, Pax3, Snip1, Tbcb, Ppp1r12a, Or10a3, Cav2, Map4k5,
Gtf3c6, Alk, Zc3h18, KIAA1614, Spryd4, Rab12, Otud6b, Pop7, Dlg5, Zdhhc6, Cars2, Lypla2, Slc2a13, Tbc1d31, Mbtps1, Herc1, Slc72a1, Mnt, Twf1, Ltv1, Tmem135, Aggf1, Tbce, Gpx8, Pogz,
SLC60A2, Tmem223, Lrp10, Acsl4, ARPC4-TTLL3, Mageb2, Strn, Ahsa1, Tceanc2, Crtac1, Zfyve28, Or5an1, Nmnat1, Brip1, Cpne3, Pet100, Zbtb9, Ccdc97, Med4, Cstf1, Acad9, Fbxl16, Cyb561d2, Tmem109, Dsg1a,
Rasa3, Il17ra, Mapk12, Ptpn7, Ythdf2, Ect2, Eif6, Kndc1, Dusp18, Cd300lf, Vps52, TIMM23B, Sgsh, Slc46a3, Paxbp1, Ribc1, Plp2, Colgalt1, Lnx1, Tmed7, Kbtbd11, Ppfibp1, Romo1, Mrps6, Rhebl1,
Mcm4, Msl3, Sult2a1, Sf3b6, Elmod1, Spata18, Rgs2, Aspscr1, Myl4, Aqp3, Cops3, Asb1, Mfn2, Zbtb26, Serpinb9, Taf2, Dnajb1, Ccdc42, Plekha3, Denr, Sycp2, Tmc6, Cryz, Or8k3, Adora1,
Hipk1, Marveld2, Zc3h3, Sdf4, Cip2a, Lrrc18, Zfp746, Rab31, Pacrgl, Kcnh8, Prkd1, Faim, Zswim8, Kdm5a, Baz1b, Chst3, Hmgn5, Cert1, Zwilch, Usp38, Gkn1, FAM156A, Zfp426, Gin1, Ptprcap,
Smap1, Dnajb11, Tmem174, Tmem121, Oxld1, Mri1, Thada, Senp1, Or6c6, Klhdc4, Camkmt, Ddx51, Exosc1, Cdc50b, Hbq1a, Pals2, Tmem41b, Uhrf2, Epb41l5, M1ap, Fa2h, Kctd12, KRTAP5-11, Cox18, Vsx2,
Klhl33, Zkscan14, Fosb, Stxbp1, Sirpb1a, Fam20a, Enoph1, Thap7, Otud5, Gdpd4, Casp3, Mllt6, ZNF429, Rbm12b1, Ovca2, CYP4F12, Nup62cl, Gdi1, Igsf9b, ZNF892, Nsmaf, Mlycd, Slc19a2, Zfp706, Camta2,
Tex10, Rlim, Fzd6, Faap100, CYP3A5, Gtf2e2, GTF2IRD2B, Cptp, Srsf2, Cfap298, Zfp703, Klhl21, Cdk13, Kbtbd4, Zfp407, PPP1R2B, Rnf26, Sem1, Amigo1, Papolb, Ttc17, Wdr4, Gsdmc, Spag8, Abcc3,
Nab1, Lrriq3, Dlgap4, Trappc12, Pole3, Gnb2, Acox3, Hal, Rbm27, Urb1, Surf1, Myom1, Ca5a, PPAN-P2RY11, Btbd16, Zkscan6, Slc9a8, Arln, Phf13, Fam43a, Stx12, Akt1, Abca8b, Epn2, Ushbp1,
Pdlim4, Nmi, Gba2, Glmp, Zbtb1, Slc16a7, Tbc1d8, Ace, Arhgap1, PGAM4, Lcat, Ergic2, Exosc6, OR1I1, Tesc, Ly6e, Dcaf10, Slc38a10, Ptbp3, Hgs, Kdm4d, Eif5a2, Ppfibp2, Prkd2, Zfp1,
Vezf1, Rnf4, Bag3, WASHC2C, Sel1l3, Arfip1, Arfip2, Zfp598, LOC107987479, Syt4, Szt2, Bub1b, Tmem129, Arl14ep, Btbd3, Xrn1, Ap3s1, Arhgap28, Cdk6, Elavl1, Pate1, Tusc1, Mpo, Btbd18, Limd1,
Tmub2, Chmp1b, Sh2d3c, Kmt2a, Aplp2, CLDN34, Necap2, Mrps33, Fryl, Arap2, Rundc3a, Krt8, Dnah11, Tcirg1, Ifnar1, Pip4k2b, Wdr53, Atp2b1, Cobll1, Rtl8c, Nprl2, Pgbd1, Cxcl3, Csnk2b, Ogfod1,
Ipmk, Nup58, Zfp41, Foxd3, Gspt2, Ppp2r5e, Slx9, Ptprg, Zp4-ps, Tmed8, Slc9a7, Yju2, Slc38a12, Zswim6, VN1R5, Tbc1d21, Mid1ip1, Rps8, Mknk1, Mex3c, Rarres1, Ikbip, Egln1, Rrp8, Ppp1r10,
Cabin1, Dok2, Acy1, Tshr, Cnot2, Wdr27, Elp6, Txn2, Rpl39, Arhgap12, Ints13, Irgq, Erh, Fam32a, Erlin2, Med14, Nr4a2, Trim35, Mblac2, B3gnt2, Vps72, Zmpste24, Tmem39b, Zfp69, Dclk2,
Tmem230, Cldn7, Chst10, Rab33b, Cnep1r1, Pacc1, Tmem240, Lama4, Rbm38, Zbtb7b, Ddx5, Mau2, Nim1k, Gcn1, Czib, Fbxo33, Zmiz1, Glcci1, Cers3, Loxl3, Rybp, Ntf5, Trex1, Tprg1l, Sec23a,
Aoc1, Supt4a, Ptpn1, Slc7a9, Pcyt1a, Fam120a, Pikfyve, Etaa1, Dnajc5, Mrpl38, Polh, Mroh8, Cdc42ep5, Celsr3, Zfp593, Slc25a42, Cd2bp2, Angptl6, Osgin2, Zfp277, DYNLT2, Ankra2, Lrrn2, Plaa, Rpl38,
Ifi35, Mcmbp, Rps21, Uqcrc2, Eif3i, Ppp1r35, Slc39a9, Cstf2, Cpsf7, Psme4, Fcf1, Tspan14, Creld2, Eif3a, Prdm4, Polr3f, Xpo6, Ghr, Clec10a, Col20a1, Pigr, ZNF384, Bcs1l, Renbp, Sar1b,
Foxb1, Nudt21, Mta2, Tfam, Nup98, Naa38, Galp, Osbp, Usp9x, Sucla2, Stmn1, Krt9, CES3, Golga1, Lrpprc, SLFN12L, Hgh1, Galnt15, Eef1akmt4, Rapgef3, Prrg4, Sap30l, Acsl1, Abcb1b, Acot6,
Rnf126, Zfp3, Abhd1, Arl4c, Rbpms, Kdelr3, Erp27, Psma7, Mrps31, Msantd5, Ttc22, Cdh2, Polr1b, Ap3b1, Mrpl41, Slirp, Parpbp, Minpp1, Ranbp10, Lrrc56, Atp6v1c1, Nat14, Efnb1, Nip7, Noazfp,
Lysmd1, Cox7a2, Akap4, Nek9, Piga, Ndufaf3, Grwd1, Agbl2, Tsr3, Nmnat3, Cers6, Abhd4, Rab27a, Pggt1b, Pde6h, Scyl1, Acad10, Polr3b, Nelfa, Pcdhga5, Tomm34, Wasl, Kdm8, Eif3f, Cspp1,
Itpa, Ano10, Fbxw20, Lzic, Pld5, RAET1G, Myrfl, Zc3h6, Kcnmb1, Dis3l, Gnai1, Gmfb, Hras, Hdac1, Llgl1, Adrm1, Usp24, Ddx20, Hpca, Mef2d, Eno2, Dcaf13, Shq1, Cmtm7, Ints3,
Nnt, Pms1, Spo11, Pcnx4, Svil, Crim1, Pced1a, Bloc1s3, Slc22a6, Hmga2, Vps11, Numa1, Lcn2, Prxl2b, Dcc, Dnaja2, Nop2, Prkab1, Plcl2, Capza1, Amfr, Pcp4l1, Haus4, Medag, Tsku,
Dnm2, Aldh1l1, Kmt5a, Dvl3, Samd13, Iqank1, Csta1, Cpa4, Tmc8, Tbp, Kctd7, Nkiras1, Dok4, Xpr1, ZNF77, Fam222a, Plekhj1, Rnase4, Hmga1, Epb41l4a, Rcan1, Zbtb24, Spink2, Aimp1, Atp5mc2,
Sirt3, Usp4, Kcns3, Sf3b1, Rem1, Itgb1bp1, Camkk2, Morn5, Ermard, Kif1b, Nup188, Galnt18, Klf9, Hip1r, Arid3c, SPDYE21, Nos1ap, Slc25a47, Zc3h7a, Mon1b, Prpf38a, Sohlh1, Pnpla7, Rrad, Hmgcl,
Trim25, Myef2, Phox2b, Tm9sf3, Aoah, Micos10, Supt16, Daam1, Rfng, Ddx39b, Eeig2, Hps3, Fyco1, Tafa4, Arel1, Prkacb, Prkn, Hinfp, Tasor2, E2f4, Atf5, Snrpe, Ss18, Impdh1, Hapstr2,
Map2k5, Nudt6, Krtap4-1, Trappc9, Matn4, Crb1, Bud23, Ccdc28a, Irgm1, Rbck1, Cog8, Wwtr1, Tinf2, Myl12b, Myh9, ZNF713, Igflr1, Plekho1, Rbsn, Lsm14b, Ndufa8, Lrrc51, Cpt2, Pik3ap1, Taf7,
Hap1, Apex1, Slc2a4, Paqr5, MORC2, Lef1, Farp1, Cbll1, Pigc, Tspan7, Man2a2, Ttpal, Hmgxb3, Hhat, SIAH1, Slc25a29, Itgal, Utp3, Arf6, Entpd4, R3hcc1l, Hnrnpr, Rpl34, Spint4, Rnf213, Mocs3,
Brd7, Pard3, Megf6, Znf83, Ddx1, Zfp367, Hmmr, Or6x1, Mycbp2, Zcchc8, Mcu, Parva, Ppp1r13l, Phf21b, Rbm28, Calb2, Pcna, Nolc1, Itgad, Setd7, Maz, Nthl1, Golt1a, Clvs2, Pax1,
Zfp574, Gga1, Terf2, Tacc3, Gprin1, Lsm5, Rhou, Tex261, Top2b, Or4b1, Atg2b, Uhmk1, Spats2, Cops5, Adamts10, Rbm15b, ZNF853, Nfs1, KIAA1549L, Fbxw11, Slc6a8, Dyrk1a, Slc39a14, Hrnr, Actmap,
Tbc1d4, Tmem209, Cox20, Nck1, Usp15, Hsf1, Arfgap2, Tor1aip1, Slc35a5, N4bp3, Krtap26-1, Dad1, HSFY1, Sack1e, Eif2a, Sdc4, Spire1, Dsc3, Atf4, Galntl6, Tmem38a, Ncbp1, Zkscan4, Zcchc24, Polg2,
Cd244a, Styxl1, Fancd2os, Ndufab1, Egln2, Ssmem1, Krtap29-1, Rab7, Fundc2, Bclaf1, Mars1, Gpr20, Pih1d2, Chordc1, Pde10a, Enthd1, Spint1, Gak, Stxbp2, Gabpb1, CES2, St7l, Lrif1, Enpp2, Tti2,
Hey2, ZNF397, Pigo, Acbd3, Cdk5rap3, Ccl27a, St6galnac2, Uap1, Acly, Ufc1, Smc1a, Xkr7, Tgds, Slc25a37, Txlng, Clasrp, Slc22a1, Cbfb, RBAK-RBAKDN, Thnsl2, Ccdc82, B9d2, Naa16, Jade2, Agap3,
Sytl2, Puf60, Gpr62, Gnai3, Mrpl30, Agpat2, Oas1b, Zbtb37, Tcp11, Cdk16, Rpl35, Rnf186, Otx1, Bltp1, Heatr6, Seh1l, Kifc1, Alyref, Ankib1, Pdzd4, Stoml1, Pitpnm2, Synj2bp, Nup107, Nacc2,
Krit1, Ppp2r5c, Lap3, Srp54a, Krcc1, Igfbp4, Stxbp3, Mrps16, Nt5m, Cpne8, Mlec, Rmi1, Ercc5, Baiap2l1, Malt1, S100a11, Rnf128, Smim29, Slc6a3, Galnt3, Akirin1, Gpbp1, Tmem237, Nckap5, Slc25a10,
Timmdc1, Skor1, Limch1, Ddx3x, Ubtd1, Prps2, Zfp865, Plin4, Syf2, Rasal2, Exosc4, Rpl5, Kif13a, Cngb1, Lmbr1l, Mplkip, Rab13, Prdx5, Oplah, Sec61g, Sesn2, ZNF395, Gle1, Cxadr, Has3,
Gpr174, Chaf1b, Sema4f, Tmem43, Leprot, KRTAP13-3, Haspin, Gnptg, Nptxr, Cwc22, Nxpe3, Rnd3, Med8, Mfap3, Rdh13, Kcnh4, Mageb6-ps, Gprc5d, Eif2ak3, Hyal2, Ormdl1, Ptar1, Rab35, Scaf4, Dolpp1,
Phrf1, Zkscan17, Mrps10, Cep55, Tmem266, Gps1, Bptf, Sf1, Layn, ZNF724, Neil2, Zdhhc13, Esr2, Exosc3, Cimap1a, Grk2, Bpnt1, Actr2, Spryd7, Smtnl2, Cstb, Krtap5-2, Matcap1, Polr3d, Hsp90b1,
Polk, Mdm2, Slc12a4, Ewsr1, Zfp622, Mapk14, Cdca3, Pde12, PRAMEF7, Anapc10, Cops2, Gpr25, Trim68, Umad1, Hspa4, Etnk2, Pold4, Slc22a15, Noc4l, Ccdc87, Bspry, Alox8, Yme1l1, Rab15, Nras,
Ptpn4, Ltbr, Ccdc158, Zfp512b, Aamp, Miip, Mecp2, Cacybp, Zfp287, Letm2, Ankrd34b, Trappc14, Tsga13, KHDC1L, Dusp12, Snu13, Xpo7, Tango6, Spring1, Gpnmb, Dpm1, Cdc16, Isx, Lrrc14b, Spcs3,
Cdc27, Yju2b, Sobp, Pdcd6, F8, Gng12, Il7, Dido1, Psma5, Card14, Spdl1, Stat2, Polr3h, KRTAP4-5, Edar, Dennd10, Sart3, Cd19, Lsp1, Ccnk, Pla2g4b, Spsb3, Nol12, Vax1, Hsd17b4,
Actl6b, Trp53rkb, Msh3, Arhgef11, Zfp668, Slpi, Gas2l1, Slc10a3, Wnt9b, Bpifb1, Rps28, Hnrnpul2, Zcrb1, Pomc, Sympk, Nagpa, Paip1, Lhfpl3, Pcdhb7, Pate2, Sec22a, Tfeb, Pi4ka, Lin9, Traf1,
Pms2, Dnali1, Tspo, Pigf, Snap91, Rpl14, Prlh, Sh3d19, OR7A17, Tax1bp1, Pkn2, Glb1l2, Trappc2, Foxo1, Sp3, Bcl2a1a, Spaca1, Cnbd2, Mapk11, Slc35e1, Tmem178, Lrmda, Mtif2, Acsf2, Mms19,
Mcf2, Wdfy2, Cadm1, Tbx20, Cavin1, Tanc2, Timm8a1, Scrn2, Epn3, Otop3, Entr1, Egr1, R3hdm1, Stx6, Serpine1, Ube4a, Ly6h, Ranbp9, Zfp579, OR5P2, Tent4b, Rbmx2, Yes1, Smndc1, Pde8a,
Card9, Cradd, Armh3, Apbb2, Dennd6a, Pqbp1, Sppl2a, Senp3, Polr2k, Cnot6l, Strn3, Khdc4, Poli, Thbs4, Spata17, Edf1, Mllt3, Hsd3b1, Trim11, Pdia6, Frmd4a, Eif3j1, Syngap1, Tes, Nrg4,
Uqcc2, Rnf150, Pex6, Gna14, Mpz, Sec22b, Metrn, Ago3, Dohh, Zdhhc16, Shoc2, Entpd3, Parm1, Stpg2, Mcm3, Bag6, Pcdha9, Adcyap1r1, Ndufa7, Klhdc2, Nvl, Ccnc, Slc22a5, Fbh1, PWWP4,
Trpm4, Vps16, Smtnl1, Hoatz, Atox1, Esrrg, H2bc13, Pttg1, Bbip1, Styxl2, Pou3f4, Upp2, Cuedc1, Vcpip1, Oma1, Inpp5k, Smim44, Gm21992, Nudt22, Cnppd1, Stard6, Arih2, Npas3, Ano5, Lrrc42,
Nr1h2, Xpnpep3, Nup54, Ctnna1, Tug1, Cyb5d1, Rab40c, Ap5z1, Arhgef39, Parp8, Surf6, Erbb4, Nr1d2, Agxt, Crot, SLX1A, Reps1, Rab11a, Adra1a, F2rl1, DGCR6L, Scrn1, Ppp2r5d, Acbd5, Septin7,
Rab43, Avl9, Tmem161b, Actg1, Myh6, Lgals3, Rdh10, C2cd3, Ffar1, Chkb, Fmnl1, Gdnf, Impa1, Arhgef17, Bnc1, Nme2, Ophn1, Arrdc2, HLA-DQB2, Nalf2, Tmx2, Nom1, Krr1, Cd55, CCZ1B,
Acvr1, Smpd1, Ubac2, Zmym6, Usp48, Setd3, Mob2, Ppp6c, Daglb, Wdr19, Enah, Fcamr, Rnase10, Itga3, SERPINA1, Serpinb6a, Ca2, Ddx59, Ints1, Fndc1, Gar1, Rsl1d1, Ears2, Chad, Lias,
Rab2b, Nhlh2, Tmem186, Fermt3, Bmper, Dnpep, Mycbp, Ggt7, Eif4ebp2, Spart, LY75-CD302, Eif4a3, Srp72, Cstf2t, Ube2q1, Rrs1, Cox5b, Mycbpap, Fcho2, Ndufaf8, Tppp2, Gpr108, Ykt6, LY6S, Tnfsf9,
Zmat3, Atp6v0e, Rbm45, Rnft2, Zfp414, Vti1a, Zbtb6, Gmppb, Bud31, Slc35g2, Fbxo45, Pomp, Madd, Cep295, Ino80, Ctnna2, Myadml2, Maf1, Map3k6, Ndufa13, Nova1, Cnot12, Nufip1, Srms, Uqcc4,
Cul3, Mbtps2, Primpol, Abracl, Klk1, FAM9B, Ctso, Kmt2c, Lurap1, Rps5, Pik3r4, Entpd1, Scaf8, Kcnab3, Thoc7, Abcg2, Cfi, Gstm1, Zfp143, Ing5, Kmt5c, Fev, Ang, Fam178b, Cdt1,
Rev1, Csnk1a1, Rpf2, Ddx42, Sox7, Dnaaf11, Gabpa, Prps1l1, Pik3cg, Trim41, Uhrf1, Cd209a, SSX4B, Fbxo11, Zbed4, Cript, Spmip7, Ednra, Tmem222, Ripk1, Dhfr, Timp4, Gpr160, Srbd1, ZNF845,
Or9i1, Hnf4g, Trim5, U2af2, Rbmxl1, Cox14, Ap4s1, Psd2, Spns1, Arid3b, Mdga2, Unc5d, Cracr2a, Ifna7, Slc4a1ap, Yaf2, Rrp9, Tmprss2, Olfml3, Apol7a, Fam89a, Psme3, Eno1, Nol9, Prkdc,
Mmab, TCL1B, Lrrc47, Lypd5, Ulk4, Tmt1a, Aurka, Polr2m, Zfpm1, Prss38, Nudcd1, Msto1, Corin, Supt20, Slc25a1, Tbck, Ric8a, Rab42, Eci2, Lrrc59, OR2T5, Tbrg4, Bub3, Rps6ka1, Atp5pf,
Hint1, Pgm3, APOBEC3H, Fpgt, Nlrc4, Unc13d, Mrpl42, F3, Arfgap1, Chia1, Pcdh8, Crhr1, Spindoc, Ppl, Slc9b2, Hormad1, Rgs17, Tyk2, Pfdn5, SPIN2B, Hp1bp3, Mrps34, Ebf3, Mtus1, Snrpd2,
Utp20, Dll1, Kbtbd13, Ccdc24, Pfn1, Zscan20, Slc35f6, Mterf1a, Pcnx1, Ap1m1, Cdc42, Rwdd2a, Gpatch2l, Elk4, Ctbp1, Vps26c, Tmem67, Pcdh12, Snrpa, Xkr6, Rpl27, Ubac1, Atp5me, Plpp4, Nup155,
L3hypdh, Sh3gl3, Trappc6a, Rpl6, Pdcd2, Samd12, Thbd, Ptpn23, Tgfbr3, Ube2z, Crhr2, Ash1l, Usp44, Pcdhb5, Dusp5, Srrt, Sec23ip, Cfap46, Gbp6, Rerg, Pa2g4, Unc50, Tlcd5, Plppr2, Clcn6,
Klrc1, Gal3st3, Pum2, Dydc1, Gstm4, Eif3k, Ocstamp, Pdzd2, Gpr39, Fxr1, Pcif1, Prmt2, Chchd5, Rpl23, Hacl2, Tmem234, Hhatl, Cacng2, Gid8, Ccdc14, Tcf12, Coasy, Nppc, EIF3CL, Adgre1,
Pcnp, Meis1, Fdx1, Ubl7, Mcl1, Pradc1, Mmp28, Ppp1cb, Lipg, Ccdc69, Idh1, Rtf2, Slc26a11, Slc39a11, Zfp14, Sigirr, Pmpca, Clasp1, Sf3a2, Tbc1d22a, Sdhaf2, Jade1, Smco2, Rwdd2b, Slc25a15,
Defa6, Ube2j2, Gzmb, Nt5dc2, Smap2, Cyb5b, Tma7, Fndc3a, Clcn2, Ndufv3, Zbtb17, Myh11, Ptpn3, Sirt2, Brd4, Abhd18, Emg1, Diras1, Greb1l, Cnih4, Dppa4, Ddx23, Frs2, Limk2, Ankle2,
Ncoa3, Arid4a, Lrfn5, Uvssa, Tbc1d10b, Pip5k1c, Anapc11, Dpysl3, Tasp1, Fzr1, Coq10b, SERPINA3, Sft2d1, Adm2, Lhfpl2, Wbp1l, Rnf38, Kcnk3, REG1A, Alg3, Rps15a, Tfb1m, Dock4, B3galt6, Npbwr1,
Ntn1, KRTAP4-3, Zmynd12, Trub2, Derl1, Smarca5, Hoxc9, Rora, Usp5, Ccdc71, Crlf2, Gpat4, Ppcs, Plekhd1, Coa6, Ss18l1, Phospho1, Man1c1, Tmem150b, Ramac, Ybx1, Yjefn3, Pla2g6, Stt3b, Ltbp1,
Rnaseh1, Bloc1s1, Mtss1, Lfng, Aldh3a2, Wscd2, Hook3, Ppp3ca, Snx20, Igf2r, Timm50, Brms1l, Commd9, Dpp8, Hdhd2, Mcat, Rasip1, Mthfd2l, Eny2, Pabpc1l2b, Acap1, Osbpl8, Zfp775, Klf16, Polr2i,
Kctd2, Preb, Fbxl17, Tirap, Pgap2, Irx2, Gtf2a1, Zdhhc7, Erc2, Ccne2, Ttc9c, Fam111a, Eme1, Tmem9b, Socs4, Cwc15, Lrrc8a, Cuedc2, Vma22, Arvcf, Prr3, Syn3, Med26, Ythdf1, Ndufs3,
Gsc, Fpr2, Thg1l, Ciao3, Klf3, Tmem132c, Acap3, Usp49, Gtf2i, Rab3ip, Sike1, Rabgap1, Harbi1, Gzf1, Tpo, Cfap61, Stx5a, FRG2C, Pcbp1, Elp4, Diaph1, Orc6, Barhl2, Pigu, Tmed10,
Arhgap20, Rnase1, Myg1, ZNF233, Togaram1, Sidt1, Mrgprx1, Cnot11, Sycp3, Prl, Tll1, Usp43, Saysd1, Pabpc6, Rassf3, Zfand5, Rhno1, Mboat7, Atg3, Mrs2, Sgpp2, Ncstn, Klhl20, Slc5a3, Susd2,
Keap1, Mrpl13, Msi1, Siglec1, Mcidas, Aldh7a1, Plpp6, Abce1, Tsc2, Rpl37, Pdap1, Tmem233, Trip6, Il10ra, Dzip3, Rorc, Spcs1, Ybey, Eif3h, Drc7, ZNF236, Crybg2, Rab14, Wdr45b, Kif20b,
Stx16, Triap1, Rap1gds1, Tmem138, Spsb4, Slco2b1, Gls2, Plekhh3, Tex22, Zbtb8os, Kdf1, Obi1, Slc35b3, Twist1, Ppp2r2a, Mesp1, Pop5, Pphln1, Npepl1, SCGB1D1, Dhx15, Thoc2, Cct2, Pigm, H1f4,
Tmem177, FKBP1C, Timm10, Tpcn2, Wdr75, Nudt2, Ints11, Nrcam, Tut7, Phb2, Ankrd6, Dlgap3, Zfp335, Fem1c, Gjd3, Dffb, Abcd3, METTL2B, Atp9b, Gltp, Unc5b, Grina, Tdrd5, Zbtb2, Cdk17,
Stk11, Imp4, Pip4k2c, Nxt2, Esrp2, C4a, Ran, Adamts14, Leprotl1, Sbno1, Cep350, Parg, Foxm1, Tmem127, Chchd2, Arl6ip4, Spata2, Rad54b, Afg3l2, C1qtnf5, Mcemp1, Serp1, Mcm3ap, Kpnb1, Mrps18b,
Lta, Ndufv1, Gpatch2, Lonrf2, Fam13b, Fam177a, Ube2s, Zfp771, Rps13, Naca, Zpr1, Elof1, Gpbar1, Tent2, Gadd45b, Ndufa2, Clec2d, Traf7, Shroom2, Cox8a, Ppp3r1, Zbtb25, Crnkl1, Fabp5, Porcn,
CCL23, Hyls1, Trim72, Rbm15, Gcnt4, Jph4, Bmp1, Sfrp1, Srgap2, Wdr76, Zcchc12, Epn1, Gng3, Mpv17l2, Aamdc, Ankrd44, ZC3H11C, Bhmt, Dus1l, Stox1, Myl12a, Ubxn2b, Ccdc106
